# Bladder Exstrophy

Organism: Homo sapiens
Source: Harmonizome dataset DisGeNET Gene-Disease Associations
Set type: disease
Association: gene-disease associations curated from genetic association studies
Measurement: genetic association by data aggregation from genome-wide association and other genetic association studies

Eversion of the posterior bladder wall through the congenitally absent lower anterior abdominal wall and anterior bladder wall (Human Phenotype Ontology, HP_0002836)

Genes (16):
- TP63 (tumor protein p63)
- KRAS (KRas proto-oncogene, GTPase)
- IL18 (interleukin 18)
- LZTR1 (leucine zipper like post translational regulator 1)
- WNT3 (Wnt family member 3)
- PREX2 (phosphatidylinositol-3,4,5-trisphosphate dependent Rac exchange factor 2)
- CNTNAP3 (contactin associated protein family member 3)
- UPB1 (beta-ureidopropionase 1)
- MEGF6 (multiple EGF like domains 6)
- IL13 (interleukin 13)
- ISL1 (ISL LIM homeobox 1)
- WNT9B (Wnt family member 9B)
- PAH (phenylalanine hydroxylase)
- PLAGL1 (PLAG1 like zinc finger 1)
- CCN1 (cellular communication network factor 1)
- CDH11 (cadherin 11)

Link: https://www.disgenet.org/browser/0/1/0/C0005689
